SMO (Homo sapiens): relations recorded in MSigDB transcription factor motif sets

SMO has its expression controlled by LEF1; SP1; TCF4; ZEB1.